Organism: Danio rerio
Source: FishEnrichr library KEGG 2019
Set type: genes taking part in a curated pathway

Genes (44):
- acadvl (acyl-CoA dehydrogenase very long chain)
- acox3 (acyl-CoA oxidase 3, pristanoyl)
- hadhaa (hydroxyacyl-CoA dehydrogenase trifunctional multienzyme complex subunit alpha a)
- acaa1 (acetyl-CoA acyltransferase 1)
- acsl3b (acyl-CoA synthetase long chain family member 3b)
- acat1 (acetyl-CoA acetyltransferase 1)
- aldh3a2a (aldehyde dehydrogenase 3 family, member A2a)
- eci1 (enoyl-CoA delta isomerase 1)
- gcdha (glutaryl-CoA dehydrogenase a)
- cpt1aa (carnitine palmitoyltransferase 1Aa (liver))
- acadm (acyl-CoA dehydrogenase medium chain)
- acadsb (acyl-CoA dehydrogenase short/branched chain)
- aldh9a1a.1 (aldehyde dehydrogenase 9 family, member A1a, tandem duplicate 1)
- acat2 (acetyl-CoA acetyltransferase 2)
- aldh3a1 (aldehyde dehydrogenase 3 family, member A1)
- acsl1a (acyl-CoA synthetase long chain family member 1a)
- gcdhb (glutaryl-CoA dehydrogenase b)
- acsl3a (acyl-CoA synthetase long chain family member 3a)
- cpt1ab (carnitine palmitoyltransferase 1Ab (liver))
- aldh2.2 (aldehyde dehydrogenase 2 family member, tandem duplicate 2)
- acsl4b (acyl-CoA synthetase long chain family member 4b)
- acaa2 (acetyl-CoA acyltransferase 2)
- aldh9a1b (aldehyde dehydrogenase 9 family, member A1b)
- aldh3a2b (aldehyde dehydrogenase 3 family, member A2b)
- acsbg1 (acyl-CoA synthetase bubblegum family member 1)
- eci2 (enoyl-CoA delta isomerase 2)
- hadhab (hydroxyacyl-CoA dehydrogenase trifunctional multienzyme complex subunit alpha b)
- acsl1b (acyl-CoA synthetase long chain family member 1b)
- aldh2.1 (aldehyde dehydrogenase 2 family member, tandem duplicate 1)
- hadh (hydroxyacyl-CoA dehydrogenase)
- acsl5 (acyl-CoA synthetase long chain family member 5)
- aldh7a1 (aldehyde dehydrogenase 7 family, member A1)
- adh5 (alcohol dehydrogenase 5)
- acads (acyl-CoA dehydrogenase short chain)
- acadl (acyl-CoA dehydrogenase long chain)
- aldh16a1 (aldehyde dehydrogenase 16 family, member A1)
- acsl6 (acyl-CoA synthetase long chain family member 6)
- acsl4a (acyl-CoA synthetase long chain family member 4a)
- cpt2 (carnitine palmitoyltransferase 2)
- acsbg2 (acyl-CoA synthetase bubblegum family member 2)
- echs1 (enoyl-CoA hydratase, short chain 1)
- acox1 (acyl-CoA oxidase 1, palmitoyl)
- hadhb (hydroxyacyl-CoA dehydrogenase trifunctional multienzyme complex subunit beta)
- ehhadh (enoyl-CoA hydratase and 3-hydroxyacyl CoA dehydrogenase)

Gene list: Fatty acid degradation
